POU3F3 (POU class 3 homeobox 3)
Homo sapiens, RegNetwork

Targets (383):
AARS2, ABHD15, ABTB3, ACP3, ACVR1, ADAMTS6, ADD3, ADGRB2, ALK, AMER1, AMOT, ANGPTL8, ANO7, ANP32AP1, APPBP2, ARHGAP21, ARPP21, ASB18, ASCL3, ATF3, ATF7, ATP2A2, ATP2B1, BANK1, BCL9,
BCL9L, BCORP1, BEND3, BEX3, BHLHA15, BHLHE41, BMP2, BSPRY, C12orf57, C17orf58, CABLES2, CACNA1G, CADM1, CALB2, CALCR, CASKIN2, CBFA2T2, CCDC159, CCDC184, CCDC89, CCN1, CD84, CDCA2, CDK14, CDK2,
CHL1, CHMP4C, CITED2, CLDN1, CLP1, CNGB1, CNTNAP1, CNTROB, COQ3, COXFA4L2, CPA4, CPNE1, CPO, CRBN, CREB3, CREBBP, CRYZL1, CSF3, CXCR3, DACT3-AS1, DAD1, DAXX, DLC1, DLGAP3, DLL1,
DLL4, DLX3, DLX6, DMAC2, DMD, DNMT3A, DOK3, DPYSL2, DPYSL3, DRC2, EBF2, EBF3, EDA2R, EHF, EIF4E3, ELF1, ELFN1, EMBP1, EPC1, EPHA6, ESRRA, F2RL1, FAABTP, FAM20A, FCN3,
FGF1, FGF20, FGFR2, FICD, FIZ1, FOXA1, FRMD5, FTMT, FZD10-AS1, GAB2, GADD45A, GADD45G, GALNT1, GAP43, GLRB, GNGT2, GON7, GPM6A, GPR19, GPR39, GRAMD4, GSC, GSEC, H1-1, H2BC1,
H2BC12, H2BC14, H2BC18, H2BC21, H2BC26, H2BC3, H2BC4, H2BC5, H2BP1, H3-3B, HABP2, HELZ2, HMGA1, HMX3, HNF1B, HORMAD2, HOXA10, HOXA10-HOXA9, HOXA13, HOXC12, HOXC4, HOXC5, HOXC6, HPN, HRCT1,
HRH1, HS3ST3B1, HS6ST2, HSFX1, HSFX2, HTR6, IFNG, IGDCC3, IL23A, ILDR2, ING1, IPO9, IRX4, ITPR3, JCHAIN, KANSL1L, KBTBD11, KCNAB2, KCNE3, KCNJ11, KCNMB2, KCNQ1DN, KDM3A, KLHL1, KRT8P41,
KRTAP3-1, LDB2, LEF1, LGR4, LINC00222, LINC00523, LINC00607, LINC00692, LINC00977, LINC01019, LINC01102, LINC02092, LNX1, LOC100130331, LOC646999, LPL, LRCH4, LRP4, LRRTM3, LRRTM4, LRTM1, LSM3, LUM, MAB21L2, MANF,
MAP2K4P1, MAP2K6, MARF1, MAST4, MDGA2, MDM2, MEF2C, MEF2D, MGAM, MGC12916, MID1, MID1IP1, MINPP1, MIR101-1, MIR124-3, MIR1275, MIR135A2, MIR210, MIR210HG, MIR3117, MIR3188, MIR32, MIR3671, MIR3926-2, MIR3976,
MIR4530, MIR4666A, MIR548F2, MIR548G, MIR9-1HG, MIR9-2, MIR9-2HG, MPZL3, MTBP, MTUS1, MYO6, MYORG, MYT1L, NAA15, NAV1, NAV2-AS5, NBR1, NBR2, NDFIP1, NEDD4, NEUROD6, NFIA, NHSL1, NKX1-2, NKX6-1,
NR6A1, NRXN1, NRXN3, NTM, OMG, OR10A3, OR1J1, OR5C1, OR9K2, PATZ1, PAX6, PCDH8, PCDHB15, PCDHB4, PCDHGA3, PKIA, PLA2G4D, PLEKHA5, PNPLA3, POLM, POU2F3, POU3F1, POU3F4, PPP1R15A, PPP1R15B,
PRDM1, PRDM10-DT, PREPL, PRICKLE2, PRMT2IP, PRRC2A, PSMB8, PTGER2, PTPN6, RAB30-DT, RALGPS1, RAP2C, RARG, REEP3, RELT, REM2, RILP, RIMS2, RNASE2, RNF44, RNU12, RPLP0P2, RPS16P5, RRAS, SALL3,
SAMD10, SASH1, SATB1, SCARNA5, SCD, SEMA3E, SEMA6D, SERPINA9, SESN3, SETD1B, SFRP2, SH3GL3, SHB, SLC10A2, SLC10A5, SLC24A2, SLC25A12, SLC30A1, SLC39A13, SMAD2, SMAD3, SMCR8, SNORA36C, SNORA38, SNORA53,
SORBS2, SOX10, SOX11, SOX8, SPAAR, SPANXD, SRCIN1, SRM, SSH2, ST3GAL2, STK33, STOML2, SUGP2, SYNE2, TARBP2, TBX22, TBX6, TCF4, TCF7, TECTB, TIMM8A, TMCC1, TMCC2, TMEM100, TMEM127,
TMEM198B, TNFAIP8, TNFRSF8, TOR4A, TP53INP2, TRAF3IP2, TRMT112, TSC22D3, TSPAN13, TSPOAP1-AS1, TTC3P1, TUBA1A, TUG1, UBQLN4, UNC5C, UPF3B, USP2-AS1, VPREB3, VSNL1, WBP11P1, WDFY3, WNT2B, WRN, WWC2-AS2, YDJC,
YPEL3, ZBTB20, ZFHX3, ZFPM2, ZIC3, ZMIZ2, ZNF70, ZSWIM6
